Relations of Homo sapiens MTFR1 in curated interaction databases, through Pathway Commons

MTFR1 interacts with ACTB (BioGRID) [PMID 35271311]; ACTG1 (BioGRID) [PMID 35271311]; AIFM1 (BioGRID) [PMID 34079125]; AKAP1 (BioGRID) [PMID 34079125]; ARL10 (BioGRID) [PMID 35844135]; ATG14 (IntAct/BioGRID) [PMID 28514442]; CALD1 (BioGRID) [PMID 35271311]; CAPZA2 (IntAct/BioGRID) [PMID 26496610]; CCDC120 (IntAct/BioGRID) [PMID 28514442]; CENPO (IntAct/BioGRID) [PMID 26186194, 28514442]; COLEC11 (IntAct/BioGRID) [PMID 26186194, 28514442]; CTSO (BioGRID) [PMID 33961781]; DDIT3 (BioGRID) [PMID 33961781]; DIABLO (IntAct/BioGRID) [PMID 28514442, 32296183, 32877691, 33961781]; DICER1 (BioGRID) [PMID 24778252]; DUSP23 (IntAct/BioGRID) [PMID 21900206]; ENO1 (BioGRID) [PMID 22658674]; ESR1 (IntAct/BioGRID) [PMID 31527615]; ESR2 (BioGRID) [PMID 29509190]; EXD2 (BioGRID) [PMID 32877691]; FGL2 (IntAct/BioGRID) [PMID 26186194, 28514442, 33961781]; FHIP2B (IntAct) [PMID 34882091]; FIS1 (BioGRID) [PMID 32877691]; FKBP8 (BioGRID) [PMID 32877691]; FOXA1 (BioGRID) [PMID 30572598].
MTFR1 interacts with GABBR1 (BioGRID) [PMID 33961781]; GNB1 (BioGRID) [PMID 33961781]; HSCB (IntAct/BioGRID) [PMID 28380382]; HSF2BP (BioGRID) [PMID 33961781]; HTRA2 (IntAct/BioGRID) [PMID 31617661]; IL13RA2 (IntAct/BioGRID) [PMID 28514442, 33961781]; ITFG1 (BioGRID) [PMID 25437307]; JAK3 (IntAct/BioGRID) [PMID 32707033]; KRT38 (BioGRID) [PMID 33961781]; KRT40 (BioGRID) [PMID 33961781]; MAGEA9 (BioGRID) [PMID 33961781]; MAGEA9B (BioGRID) [PMID 33961781]; MARCHF5 (BioGRID) [PMID 32877691, 34964862]; MIA2 (IntAct/BioGRID) [PMID 28514442, 33961781]; MOV10 (BioGRID) [PMID 22658674]; MTCH1 (BioGRID) [PMID 32877691]; MTCH2 (BioGRID) [PMID 32877691]; MTM1 (BioGRID) [PMID 27432908]; MTX2 (BioGRID) [PMID 32877691]; NXF1 (BioGRID) [PMID 22658674]; OCIAD1 (BioGRID) [PMID 32877691]; ODAD3 (IntAct/BioGRID) [PMID 26186194, 28514442]; P2RX5 (IntAct/BioGRID) [PMID 28514442]; PFN1 (BioGRID) [PMID 35271311]; PHB2 (BioGRID) [PMID 34079125].
MTFR1 interacts with PIN1 (IntAct/HPRD) [PMID 16169070]; PLEKHA4 (BioGRID) [PMID 31091453]; PLGRKT (IntAct/BioGRID) [PMID 29568061]; PTPN1 (BioGRID) [PMID 32877691]; PXMP2 (BioGRID) [PMID 34079125]; RAB7A (BioGRID) [PMID 34432599]; RANBP1 (BioGRID) [PMID 35271311]; RHOT2 (BioGRID) [PMID 32877691]; RMDN3 (BioGRID) [PMID 32877691]; S100A2 (BioGRID) [PMID 33961781]; S100B (BioGRID) [PMID 33961781]; S100P (BioGRID) [PMID 33961781]; SHMT2 (BioGRID) [PMID 22658674]; SLC25A46 (BioGRID) [PMID 28057766, 32877691]; SYT16 (IntAct/BioGRID) [PMID 32296183]; TOMM20 (IntAct/BioGRID) [PMID 29568061]; TOMM22 (IntAct/BioGRID) [PMID 29568061]; ZNG1A (IntAct/BioGRID) [PMID 26186194, 28514442].